Regulator: Ep400 (E1A binding protein p400)
Organism: Mus musculus
Source: RegNetwork

Targets (16):
- Actg1 (actin, gamma, cytoplasmic 1)
- Actl6a (actin-like 6A)
- Ccnb1ip1 (cyclin B1 interacting protein 1)
- Dmap1 (DNA methyltransferase 1-associated protein 1)
- Ep400 (E1A binding protein p400)
- Epc1 (enhancer of polycomb homolog 1)
- Esrrb (estrogen related receptor, beta)
- Kat5 (K(lysine) acetyltransferase 5)
- Kifc1 (kinesin family member C1)
- Mbtd1 (mbt domain containing 1)
- Myc (Myc proto-oncogene, bHLH transcription factor)
- Nphp4 (nephronophthisis 4 (juvenile) homolog (human))
- Pou5f1 (POU domain, class 5, transcription factor 1)
- Rnf2 (ring finger protein 2)
- Tfcp2l1 (transcription factor CP2-like 1)
- Trrap (transformation/transcription domain-associated protein)
